PPIE (Homo sapiens): relations recorded in MSigDB transcription factor motif sets

PPIE has its expression controlled by ELK1; NFE2L1; VDR; ZBTB14.